dihydroorotate dehydrogenase activity
Arabidopsis thaliana, Gene Ontology annotations

Catalysis of the reaction: (S)-dihydroorotate + A = AH(2) + orotate.

Identifier: GO:0004152
Parent terms: is a oxidoreductase activity, acting on the CH-CH group of donors
Child terms with annotated genes: dihydroorotate dehydrogenase (quinone) activity (1)
Aspect: molecular function
Evidence codes: IBA biological aspect of ancestor; IDA direct assay; IEA electronic annotation

Genes annotated directly (1):
- PYRD (pyrimidine d): enables, IDA PMID:12372626; IEA; IBA
